# precatalytic spliceosome

Organism: Homo sapiens
Source: Harmonizome dataset COMPARTMENTS Text-mining Protein Localization Evidence Scores
Set type: cellular component
Association: protein-cellular component associations from automated text-mining of biomedical literature
Measurement: association by text-mining

A spliceosomal complex that is formed by the recruitment of a preassembled U5-containing tri-snRNP to the prespliceosome. Although all 5 snRNPs are present, the precatalytic spliceosome is catalytically inactive. The precatalytic spliceosome includes many proteins in addition to those found in the associated snRNPs. (Gene Ontology, GO_0071011)

Genes (12):
- BUD31 (BUD31 spliceosome associated protein)
- DHX16 (DEAH-box helicase 16)
- PRP4K (pre-mRNA processing factor kinase PRP4K)
- DDX23 (DEAD-box helicase 23)
- PRPF6 (pre-mRNA processing factor 6)
- SNRNP200 (small nuclear ribonucleoprotein U5 subunit 200)
- SKAP2 (src kinase associated phosphoprotein 2)
- U2AF2 (U2 small nuclear RNA auxiliary factor 2)
- DDX47 (DEAD-box helicase 47)
- DDX19B (DEAD-box helicase 19B)
- HNRNPDL (heterogeneous nuclear ribonucleoprotein D like)
- HNRNPC (heterogeneous nuclear ribonucleoprotein C)
